Rectal neoplasms
Homo sapiens, miEAA, MNDR precursor

microRNAs (544):
hsa-let-7a-1, hsa-let-7a-2, hsa-let-7a-3, hsa-let-7b, hsa-let-7c, hsa-let-7d, hsa-let-7e, hsa-let-7f-1, hsa-let-7f-2, hsa-let-7g, hsa-let-7i, hsa-mir-1-1, hsa-mir-1-2, hsa-mir-100, hsa-mir-101-1, hsa-mir-101-2, hsa-mir-103a-1, hsa-mir-103a-2, hsa-mir-103b-1, hsa-mir-103b-2, hsa-mir-105-1, hsa-mir-105-2, hsa-mir-106a, hsa-mir-106b, hsa-mir-107,
hsa-mir-10a, hsa-mir-10b, hsa-mir-1179, hsa-mir-1180, hsa-mir-1181, hsa-mir-1183, hsa-mir-1202, hsa-mir-1207, hsa-mir-122, hsa-mir-1224, hsa-mir-1227, hsa-mir-1228, hsa-mir-1229, hsa-mir-1231, hsa-mir-1233-1, hsa-mir-1233-2, hsa-mir-1234, hsa-mir-1236, hsa-mir-124-1, hsa-mir-124-2, hsa-mir-124-3, hsa-mir-1245a, hsa-mir-1245b, hsa-mir-1246, hsa-mir-1247,
hsa-mir-1249, hsa-mir-1256, hsa-mir-1258, hsa-mir-125a, hsa-mir-125b-1, hsa-mir-125b-2, hsa-mir-126, hsa-mir-1260a, hsa-mir-1266, hsa-mir-127, hsa-mir-1271, hsa-mir-1273c, hsa-mir-1275, hsa-mir-128-1, hsa-mir-128-2, hsa-mir-1285-1, hsa-mir-1285-2, hsa-mir-1286, hsa-mir-1287, hsa-mir-129-1, hsa-mir-129-2, hsa-mir-1290, hsa-mir-1293, hsa-mir-1296, hsa-mir-1297,
hsa-mir-1299, hsa-mir-1301, hsa-mir-1302-1, hsa-mir-1302-2, hsa-mir-1302-3, hsa-mir-1302-4, hsa-mir-1302-5, hsa-mir-1302-6, hsa-mir-1302-7, hsa-mir-1302-8, hsa-mir-1303, hsa-mir-1305, hsa-mir-130a, hsa-mir-130b, hsa-mir-132, hsa-mir-1322, hsa-mir-1323, hsa-mir-133a-1, hsa-mir-133a-2, hsa-mir-133b, hsa-mir-134, hsa-mir-135a-1, hsa-mir-135a-2, hsa-mir-135b, hsa-mir-136,
hsa-mir-137, hsa-mir-138-1, hsa-mir-138-2, hsa-mir-139, hsa-mir-140, hsa-mir-141, hsa-mir-142, hsa-mir-143, hsa-mir-144, hsa-mir-145, hsa-mir-1469, hsa-mir-146a, hsa-mir-146b, hsa-mir-1471, hsa-mir-147a, hsa-mir-147b, hsa-mir-148a, hsa-mir-148b, hsa-mir-149, hsa-mir-150, hsa-mir-151a, hsa-mir-151b, hsa-mir-152, hsa-mir-153-1, hsa-mir-153-2,
hsa-mir-154, hsa-mir-15a, hsa-mir-15b, hsa-mir-16-1, hsa-mir-16-2, hsa-mir-17, hsa-mir-181a-1, hsa-mir-181a-2, hsa-mir-181b-1, hsa-mir-181b-2, hsa-mir-181c, hsa-mir-181d, hsa-mir-182, hsa-mir-1827, hsa-mir-183, hsa-mir-184, hsa-mir-185, hsa-mir-186, hsa-mir-187, hsa-mir-188, hsa-mir-18a, hsa-mir-18b, hsa-mir-1909, hsa-mir-190a, hsa-mir-190b,
hsa-mir-191, hsa-mir-1915, hsa-mir-192, hsa-mir-193a, hsa-mir-193b, hsa-mir-194-1, hsa-mir-194-2, hsa-mir-195, hsa-mir-196a-1, hsa-mir-196a-2, hsa-mir-196b, hsa-mir-197, hsa-mir-198, hsa-mir-199a-1, hsa-mir-199a-2, hsa-mir-199b, hsa-mir-19a, hsa-mir-19b-1, hsa-mir-19b-2, hsa-mir-200a, hsa-mir-200b, hsa-mir-202, hsa-mir-204, hsa-mir-205, hsa-mir-206,
hsa-mir-208a, hsa-mir-208b, hsa-mir-20a, hsa-mir-20b, hsa-mir-21, hsa-mir-210, hsa-mir-211, hsa-mir-2110, hsa-mir-212, hsa-mir-214, hsa-mir-215, hsa-mir-216a, hsa-mir-216b, hsa-mir-217, hsa-mir-218-1, hsa-mir-218-2, hsa-mir-22, hsa-mir-221, hsa-mir-222, hsa-mir-223, hsa-mir-224, hsa-mir-2355, hsa-mir-23a, hsa-mir-23b, hsa-mir-24-1,
hsa-mir-24-2, hsa-mir-25, hsa-mir-26a-1, hsa-mir-26a-2, hsa-mir-26b, hsa-mir-27a, hsa-mir-27b, hsa-mir-28, hsa-mir-2861, hsa-mir-296, hsa-mir-297, hsa-mir-298, hsa-mir-299, hsa-mir-29a, hsa-mir-29b-1, hsa-mir-29b-2, hsa-mir-29c, hsa-mir-300, hsa-mir-301a, hsa-mir-301b, hsa-mir-302a, hsa-mir-302b, hsa-mir-302c, hsa-mir-302d, hsa-mir-302e,
hsa-mir-302f, hsa-mir-30a, hsa-mir-30b, hsa-mir-30c-1, hsa-mir-30c-2, hsa-mir-30d, hsa-mir-30e, hsa-mir-31, hsa-mir-3130-1, hsa-mir-3130-2, hsa-mir-3148, hsa-mir-3151, hsa-mir-3163, hsa-mir-3179-1, hsa-mir-3179-2, hsa-mir-3179-3, hsa-mir-3186, hsa-mir-3196, hsa-mir-32, hsa-mir-320a, hsa-mir-320b-1, hsa-mir-320b-2, hsa-mir-320c-1, hsa-mir-320c-2, hsa-mir-320d-1,
hsa-mir-320d-2, hsa-mir-320e, hsa-mir-323a, hsa-mir-323b, hsa-mir-324, hsa-mir-325, hsa-mir-326, hsa-mir-328, hsa-mir-329-1, hsa-mir-329-2, hsa-mir-330, hsa-mir-331, hsa-mir-335, hsa-mir-337, hsa-mir-338, hsa-mir-339, hsa-mir-33a, hsa-mir-33b, hsa-mir-340, hsa-mir-342, hsa-mir-345, hsa-mir-346, hsa-mir-34b, hsa-mir-34c, hsa-mir-361,
hsa-mir-362, hsa-mir-363, hsa-mir-365a, hsa-mir-365b, hsa-mir-367, hsa-mir-369, hsa-mir-370, hsa-mir-371a, hsa-mir-372, hsa-mir-373, hsa-mir-374a, hsa-mir-374b, hsa-mir-375, hsa-mir-376a-1, hsa-mir-376a-2, hsa-mir-376b, hsa-mir-376c, hsa-mir-377, hsa-mir-378a, hsa-mir-378b, hsa-mir-378c, hsa-mir-378d-1, hsa-mir-378d-2, hsa-mir-378e, hsa-mir-378f,
hsa-mir-378g, hsa-mir-378h, hsa-mir-378i, hsa-mir-379, hsa-mir-381, hsa-mir-382, hsa-mir-383, hsa-mir-384, hsa-mir-3940, hsa-mir-409, hsa-mir-410, hsa-mir-411, hsa-mir-421, hsa-mir-422a, hsa-mir-423, hsa-mir-424, hsa-mir-425, hsa-mir-4257, hsa-mir-429, hsa-mir-4306, hsa-mir-431, hsa-mir-432, hsa-mir-433, hsa-mir-448, hsa-mir-449a,
hsa-mir-449b, hsa-mir-449c, hsa-mir-450a-1, hsa-mir-450a-2, hsa-mir-450b, hsa-mir-451a, hsa-mir-451b, hsa-mir-452, hsa-mir-454, hsa-mir-455, hsa-mir-483, hsa-mir-484, hsa-mir-485, hsa-mir-487a, hsa-mir-487b, hsa-mir-488, hsa-mir-489, hsa-mir-490, hsa-mir-491, hsa-mir-492, hsa-mir-493, hsa-mir-494, hsa-mir-495, hsa-mir-497, hsa-mir-498,
hsa-mir-499a, hsa-mir-499b, hsa-mir-500a, hsa-mir-500b, hsa-mir-501, hsa-mir-502, hsa-mir-503, hsa-mir-504, hsa-mir-505, hsa-mir-506, hsa-mir-507, hsa-mir-508, hsa-mir-509-1, hsa-mir-509-2, hsa-mir-509-3, hsa-mir-510, hsa-mir-511, hsa-mir-512-1, hsa-mir-512-2, hsa-mir-513a-1, hsa-mir-513a-2, hsa-mir-513b, hsa-mir-513c, hsa-mir-514a-1, hsa-mir-514a-2,
hsa-mir-514a-3, hsa-mir-515-1, hsa-mir-515-2, hsa-mir-516a-1, hsa-mir-516a-2, hsa-mir-516b-1, hsa-mir-516b-2, hsa-mir-517a, hsa-mir-517c, hsa-mir-518a-1, hsa-mir-518a-2, hsa-mir-518b, hsa-mir-518c, hsa-mir-518e, hsa-mir-518f, hsa-mir-519a-1, hsa-mir-519a-2, hsa-mir-519b, hsa-mir-519c, hsa-mir-519d, hsa-mir-519e, hsa-mir-520a, hsa-mir-520b, hsa-mir-520c, hsa-mir-520d,
hsa-mir-520e, hsa-mir-520f, hsa-mir-520g, hsa-mir-520h, hsa-mir-521-1, hsa-mir-521-2, hsa-mir-522, hsa-mir-523, hsa-mir-524, hsa-mir-525, hsa-mir-526a-1, hsa-mir-526a-2, hsa-mir-526b, hsa-mir-527, hsa-mir-532, hsa-mir-539, hsa-mir-542, hsa-mir-544a, hsa-mir-544b, hsa-mir-545, hsa-mir-548a-1, hsa-mir-548a-2, hsa-mir-548a-3, hsa-mir-548b, hsa-mir-548c,
hsa-mir-548d-1, hsa-mir-548d-2, hsa-mir-550a-1, hsa-mir-550a-2, hsa-mir-550a-3, hsa-mir-550b-1, hsa-mir-550b-2, hsa-mir-551a, hsa-mir-552, hsa-mir-557, hsa-mir-561, hsa-mir-564, hsa-mir-567, hsa-mir-569, hsa-mir-570, hsa-mir-571, hsa-mir-572, hsa-mir-574, hsa-mir-575, hsa-mir-577, hsa-mir-582, hsa-mir-583, hsa-mir-584, hsa-mir-589, hsa-mir-590,
hsa-mir-591, hsa-mir-592, hsa-mir-593, hsa-mir-595, hsa-mir-596, hsa-mir-598, hsa-mir-599, hsa-mir-600, hsa-mir-601, hsa-mir-602, hsa-mir-603, hsa-mir-605, hsa-mir-608, hsa-mir-610, hsa-mir-611, hsa-mir-612, hsa-mir-614, hsa-mir-615, hsa-mir-616, hsa-mir-617, hsa-mir-619, hsa-mir-621, hsa-mir-622, hsa-mir-624, hsa-mir-625,
hsa-mir-627, hsa-mir-628, hsa-mir-629, hsa-mir-630, hsa-mir-632, hsa-mir-633, hsa-mir-635, hsa-mir-636, hsa-mir-637, hsa-mir-638, hsa-mir-640, hsa-mir-641, hsa-mir-642a, hsa-mir-642b, hsa-mir-646, hsa-mir-647, hsa-mir-648, hsa-mir-650, hsa-mir-652, hsa-mir-654, hsa-mir-655, hsa-mir-657, hsa-mir-658, hsa-mir-659, hsa-mir-660,
hsa-mir-661, hsa-mir-662, hsa-mir-663a, hsa-mir-663b, hsa-mir-668, hsa-mir-671, hsa-mir-675, hsa-mir-7-1, hsa-mir-7-2, hsa-mir-7-3, hsa-mir-708, hsa-mir-711, hsa-mir-718, hsa-mir-744, hsa-mir-758, hsa-mir-760, hsa-mir-765, hsa-mir-766, hsa-mir-767, hsa-mir-769, hsa-mir-873, hsa-mir-874, hsa-mir-885, hsa-mir-9-1, hsa-mir-9-2,
hsa-mir-9-3, hsa-mir-922, hsa-mir-92a-1, hsa-mir-92a-2, hsa-mir-92b, hsa-mir-93, hsa-mir-933, hsa-mir-935, hsa-mir-938, hsa-mir-941-1, hsa-mir-941-3, hsa-mir-941-4, hsa-mir-942, hsa-mir-944, hsa-mir-95, hsa-mir-96, hsa-mir-98, hsa-mir-99a, hsa-mir-99b
